# glycosaminoglycan binding

Organism: Canis lupus familiaris
Source: Gene Ontology annotations
Aspect: molecular function
Evidence codes: IBA biological aspect of ancestor; IEA electronic annotation

Binding to a glycan (polysaccharide) containing a substantial proportion of aminomonosaccharide residues.

Genes annotated directly (2):
- CRISPLD2 (cysteine rich secretory protein LCCL domain containing 2): enables, IBA; IEA
- TGFBR3 (transforming growth factor beta receptor 3): enables, IBA; IEA

Genes annotated directly: enables, IEA (12):
ENG, EXTL2, NDNF, BGN, GNS, DCN, CCDC80, TGFBR2, SPOCK2, SULF2, SULF1, PRNP

Further genes annotated to more specific terms (88):
APLP2, LOC111097660, RSPO2, FGFRL1, AAMP, ADAMTS1, PRELP, HRG, MSTN, BMP4, CXCL8, IGFALS, CXCL13, APOA5, RTN4RL1, CLEC3B, LRPAP1, ADGRG1, IMPG2, LYSMD3, COL5A3, ECM2, SMOC2, SFRP1, FGF10,
CCN3, APP, NELL1, LOC491316, COMP, CCN2, CCN6, MDK, PCOLCE2, EFEMP2, CXCL10, LPL, CTSG, SLIT2, CCN1, RPL22, LIPI, ALK, THBS1, PTPRC, THBS3, FURIN, APLP1, PGLYRP2, LTF,
PLA2G2D, APOE, FBLN7, FGFBP3, NOD1, TNFRSF11B, SLIT1, CCN4, SLIT3, NELL2, VEGFB, THBS4, A0A8I3MHR2, PGLYRP1, ADAMTS5, PTPRS, VEGFA, ADGRE2, F2, ELSPBP1, CHRD, HBEGF, TLR2, LIPH, LOC119878767,
PCSK6, EVA1C, CXCL11, CCN5, HK1, JCHAIN, NOD2, APOB, MPO, FGF1, SMOC1, PTN, FBN1

Identifier: GO:0005539
Parent terms: is a carbohydrate derivative binding
Child terms with annotated genes: heparin binding (81); chondroitin sulfate binding (3); peptidoglycan binding (8); heparan sulfate binding (2)
